Transcription factor: ZBTB20 (zinc finger and BTB domain containing 20)
Species: Homo sapiens
Database: ChEA3, GTEx co-expression library
Content: the 300 genes whose expression follows the factor's most closely across GTEx samples

Co-expressed genes (300):
CCIN, PRSS54, SPATA31G1, ADAM29, LARGE-AS1, SAXO1, SUN3, DAB1-AS1, C11orf65, AKAP3, KIF2B, RNF148, SOX30, FTMT, CFAP97D1, DDI1, ODF2, CALR3, LINC01304, TRIML1, TEX55, SSMEM1, CCDC185, TEKT5, NT5C1B,
SPATA31F1, LYZL1, CASC16, CIMIP4, GARIN1B, TBC1D21, ACTL7A, EQTN, SPACA1, RGSL1, TSBP1, ADAD1, ASB17, ABHD1, LYZL2, KLHL10, CATSPER3, GARIN2, SPATA46, ZC3H11D, IGSF11-AS1, TCP11, UBQLN3, TBATA, PLCZ1,
GARIN3, LINC00927, FAM186B, BOD1L2, GTSF1L, TEKT3, GK2, ZNRF4, GAPDHS, CCDC89, ACRV1, ACTRT3, CIMIP2A, FBXO24, FBXO39, LINC00635, CCDC63, PGK2, CT62, TEX35, PDCL2, CCT8L2, LRRC18, IQCF1, TMCO2,
MISFA, TMCO5A, ZFAND4, CEP295NL, GSG1, FNDC8, TMEM270, CCDC27, SPACA7, PIPSL, SUN5, CST13P, DEUP1, PROCA1, EFCAB6, CAGE1, ZBTB20-AS1, PPP1R2B, ATP1A4, CNBD2, TXNDC2, TTC29, PRR30, CCDC196, TPD52L3,
TEX56P, C4orf17, KCNU1, PHACTR2-AS1, CSMD2-AS1, UBE2U, RFPL3S, LINC00347, TULP2, LINC01539, TEX38, DNAJC5B, ACTL7B, CYLC2, CATSPERT, LINC01350, PABPC3, LYZL4, ACSBG2, ROPN1B, TTLL2, C12orf42, GALNTL5, ODF1, BPIFA3,
PP2D1, ERICH2, PAPOLB, SPMAP2, SPACA4, SPATA4, CHCT1, TSGA13, FAM221B, C9orf153, FNDC11, UBL4B, SRRM5, GARIN5B, ACTL9, PDHA2, SPMIP4, IRGC, SPATA24, LCA5L, CABYR, TSACC, RNF151, MBD3L1, FSCN3,
ROPN1, SPATA19, LINC01095, C16orf82, TEKTL1, SPATA16, C1orf185, FSCB, ACR, LINC01553, PRKACG, CCDC83, ACRBP, PRSS55, CRISP2, SPATA17, LINC02583, CFAP184, GKAP1, ADAM30, CCER1, TSKS, HMGB4, SPATS1, ROPN1L,
CATSPERZ, ADAM32, TRIM42, TMEM210, MROH5, GTSF1, FANCD2OS, IQCF3, SLIT2-IT1, CCDC182, PHF7, MARCHF10, FAM217A, TPPP2, C10orf120, C20orf141, TTC23L, CCDC70, SEPTIN12, CBY2, LEMD1, BTG4, CPA5, SPMIP3, ACTRT2,
RPL10L, DDX20, CAPZA3, MAEL, RNF32, SPAM1, RNF133, LINC00301, C16orf96, TSPAN16, CCDC116, CCDC7, HSPA1L, SMAD1-AS2, NSUN4, CCDC136, SPATA12, DRICH1, IQCF2, CMTM2, LINC02901, GGN, C8orf74, SPATA3, TEX36,
ERICH6, LINC01676, GK3, SMG7-AS1, TNP1, LINC00710, SMKR1, VWA3B, MS4A6E, SPACA3, RPGRIP1, TCP10L, NUTM1, TTLL5, GABRG3-AS1, IZUMO2, MROH2B, TTLL8, DRC5, LINC01760, C10orf62, BANF2, OAZ3, CRPPA-AS1, PWRN2,
AGBL5, MARCHF11, SMCP, CLPB, PIH1D2, MACROD2-AS1, FAM81B, GOT1L1, RGPD4-DT, IL13, TEX46, HDGFL1, TTLL13, RGS22, CIMIP6, MIR663AHG, SLIT1-AS1, CFAP206, CCDC87, RSPH6A, YBX2, LINC00616, LINC03156, C1orf56, STPG3,
SLC9B1, ZPBP, CATSPER4, MMEL1, H1-7, PRSS37, WBP2NL, TMEM239, TEX53, BRDT, LINC01500, SPPL2C, DRC10, SLCO6A1, SPEM2, C16orf90, SPEM1, TEX44, TSSK4, SPMIP5, SPATA3-AS1, LINC01191, OR7E24, COIL, PRM1
